Transcription factor: Sirt5 (sirtuin 5)
Species: Mus musculus
Database: TFLink, small- and large-scale evidence

Targets (1):
Hmgcs2
